# SCOULERINE

Organism: Homo sapiens
Source: Probes & Drugs

Targets (5):
- APAF1 (apoptotic peptidase activating factor 1): biochemical pActivity 4.79
- BCHE (butyrylcholinesterase): biochemical pActivity 4.21
- DRD1 (dopamine receptor D1): cellular pActivity 7.66
- DRD2 (dopamine receptor D2): cellular pActivity 6.67
- L3MBTL1 (L3MBTL histone methyl-lysine binding protein 1): biochemical pActivity 4.8
